# multiple mitochondrial dysfunctions syndrome 7

Organism: Rattus norvegicus
Source: Alliance of Genome Resources disease annotations
Evidence codes: IEA electronic annotation

A multiple mitochondrial dysfunctions syndrome characterized by a clinical spectrum ranging from neonatal fatal glycine encephalopathy to an attenuated phenotype of developmental delay, behavioral problems, limited epilepsy, and variable movement problems that has material basis in homozygous or compound heterozygous mutation in the GCSH gene on chromosome 16q23.

Associated genes (2):
- Gcsh (glycine cleavage system protein H): implicated via orthology, IEA based on GCSH (Hsa)
- Gcshl1 (glycine cleavage system protein H like 1): implicated via orthology, IEA based on GCSH (Hsa)

Identifier: DOID:0070733
Synonyms: GCSH-related condition; MMDS7
Parent terms: is a autosomal recessive disease; is a multiple mitochondrial dysfunctions syndrome
